Pustular Psoriasis
Homo sapiens, Harmonizome dataset DisGeNET Gene-Disease Associations

Link: https://www.disgenet.org/browser/0/1/0/C0152081
Set type: disease
Association: gene-disease associations curated from genetic association studies
Measurement: genetic association by data aggregation from genome-wide association and other genetic association studies

Genes (18):
- IL1A (interleukin 1 alpha)
- NOD2 (nucleotide binding oligomerization domain containing 2)
- IL1B (interleukin 1 beta)
- TNIP1 (TNFAIP3 interacting protein 1)
- TLR3 (toll like receptor 3)
- IL23A (interleukin 23 subunit alpha)
- IL22 (interleukin 22)
- CARD14 (caspase recruitment domain family member 14)
- IL36RN (interleukin 36 receptor antagonist)
- MOG (myelin oligodendrocyte glycoprotein)
- AP1S3 (adaptor related protein complex 1 subunit sigma 3)
- TNFAIP3 (TNF alpha induced protein 3)
- LDHA (lactate dehydrogenase A)
- IL38 (interleukin 38)
- PI3 (peptidase inhibitor 3)
- IL36R (interleukin 36 receptor)
- IL17A (interleukin 17A)
- TNF (tumor necrosis factor)
